Organism: Xenopus laevis
Source: Alliance of Genome Resources disease annotations
Evidence codes: IEA electronic annotation

Associated genes (2):
- tnik.L (TRAF2 and NCK interacting kinase L homeolog): implicated via orthology, IEA based on TNIK (Hsa)
- tnik.S (TRAF2 and NCK interacting kinase S homeolog): implicated via orthology, IEA based on TNIK (Hsa)

Disease: autosomal recessive intellectual developmental disorder 54
An autosomal recessive intellectual developmental disorder that has material basis in homozygous mutation in the TNIK gene on chromosome 3q26.
Identifier: DOID:0081216
Synonyms: intellectual developmental disorder 54; INTELLECTUAL DISABILITY, AUTOSOMAL RECESSIVE 54; Mental Retardation, Autosomal Recessive 54; MRT54; TNIK-RELATED CONDITION; TNK1-RELATED CONDITION
Parent terms: is a autosomal recessive intellectual developmental disorder
